R5
Caenorhabditis elegans, WormBase anatomy annotations

Precursor of cells that form male sensory ray 5.

Identifier: WBbt:0006936
Parent terms: is a ray precursor cell

Genes expressed here (7):
- rnt-1 (Runt-related transcription factor rnt-1): WBPaper00026868
- lin-32 (Protein lin-32): WBPaper00004324; WBPaper00004492; WBPaper00031700
- bro-1 (Core-binding factor subunit beta homolog bro-1): WBPaper00030954
- hlh-2 (Helix-loop-helix protein hlh-2): WBPaper00004492
- madd-2 (E3 ubiquitin-protein ligase TRIM9): WBPaper00036485
- mab-20 (Semaphorin-2A): WBPaper00003939
- egl-5 (Homeobox protein egl-5): WBPaper00005923
